negative regulation of transcription by RNA polymerase III
Xenopus laevis, Gene Ontology annotations

Any process that stops, prevents, or reduces the frequency, rate or extent of transcription mediated by RNA polymerase III.

Identifier: GO:0016480
Synonyms: down regulation of transcription from RNA polymerase III promoter; down-regulation of transcription from RNA polymerase III promoter; downregulation of transcription from RNA polymerase III promoter; negative regulation of transcription from Pol III promoter; negative regulation of transcription from RNA polymerase III promoter
Parent terms: is a regulation of transcription by RNA polymerase III; is a negative regulation of DNA-templated transcription
Regulates: negatively regulates transcription by RNA polymerase III
Aspect: biological process
Evidence codes: IEA electronic annotation; ISS sequence or structural similarity

Genes annotated directly (1):
- maf1.L (MAF1 homolog, negative regulator of RNA polymerase III L homeolog): acts upstream of or within, IEA; ISS
